Organism: Homo sapiens
Source: Gene Ontology annotations
Aspect: molecular function
Evidence codes: IEA electronic annotation

Genes annotated directly (1):
- ID3 (inhibitor of DNA binding 3): enables, IEA

GO term: leptomycin B binding
Binding to leptomycin B.
Identifier: GO:1901707
Parent terms: is a fatty acid binding; is a heterocyclic compound binding
